dolichyl pyrophosphate Glc1Man9GlcNAc2 alpha-1,3-glucosyltransferase activity
Homo sapiens, Gene Ontology annotations

Catalysis of the addition of the second glucose residue to the lipid-linked oligosaccharide precursor for N-linked glycosylation; the transfer of glucose from dolichyl phosphate glucose (Dol-P-Glc) on to the lipid-linked oligosaccharide Glc(1)Man(9)GlcNAc(2)-PP-Dol.

Identifier: GO:0042283
Synonyms: dolichyl-P-Glc:Glc1Man9GlcNAc2-PP-dolichyl glucosyltransferase activity
Parent terms: is a dolichyl-phosphate-glucose-glycolipid alpha-glucosyltransferase activity
Aspect: molecular function
Evidence codes: IBA biological aspect of ancestor; IEA electronic annotation; IMP mutant phenotype

Genes annotated directly (1):
- ALG8 (ALG8 alpha-1,3-glucosyltransferase): enables, IMP PMID:12480927; IMP PMID:15235028; IEA; IBA
